Disease: autosomal dominant intellectual developmental disorder 78
Species: Xenopus tropicalis
Database: Alliance of Genome Resources disease annotations
Description: An autosomal dominant intellectual developmental disorder that is characterized by neurodevelopmental abnormalities including intellectual disability, language and motor delays, autism spectrum disorder, and epilepsy or seizures and that has material basis in heterozygous mutation in the INTS6 gene on chromosome 13q14.
Identifier: DOID:0081467
Synonyms: INTELLECTUAL DEVELOPMENTAL DISORDER, AUTOSOMAL DOMINANT 78
Parent terms: is a autosomal dominant intellectual developmental disorder
Evidence codes: IEA electronic annotation

Associated genes (1):
- ints6 (integrator complex subunit 6): implicated via orthology, IEA based on INTS6 (Hsa)
